Relations of Homo sapiens KCNAB3 in MSigDB transcription factor motif sets, through Pathway Commons

KCNAB3 has its expression controlled by EGR1; EGR2; EGR3; GTF3A; MAZ; MEIS1; RORA; SP1; ZBTB14.